MED4
Homo sapiens, Harmonizome dataset NURSA Protein-Protein Interactions

mediator complex subunit 4. This gene encodes a component of the Mediator complex. The Mediator complex interacts with DNA-binding gene-specific transcription factors to modulate transcription by RNA polymerase II. Alternatively spliced transcript variants encoding multiple isoforms have been observed for this gene. [provided by RefSeq, Jul 2012] (NCBI Entrez Gene Database, 29079)

Link: http://www.ncbi.nlm.nih.gov/gene/29079
Set type: interacting protein
Association: protein-protein associations by co-occurrence of proteins in complexes recovered using IP-MS
Measurement: protein complex by immuno-precipitation followed by mass spectrometry

Genes (10):
- MED12 (mediator complex subunit 12)
- MED23 (mediator complex subunit 23)
- MED17 (mediator complex subunit 17)
- MED30 (mediator complex subunit 30)
- MED24 (mediator complex subunit 24)
- MED1 (mediator complex subunit 1)
- MED27 (mediator complex subunit 27)
- MED13 (mediator complex subunit 13)
- MED15 (mediator complex subunit 15)
- MED16 (mediator complex subunit 16)
